Set: organonitrogen compound biosynthetic process (GO:1901566)
Species: Saccharomyces cerevisiae
Database: YeastEnrichr library GO Biological Process 2018
Set type: genes annotated to a Gene Ontology biological process

Genes (50):
PCT1, FLC1, CPA2, CHO2, TYW3, BIO4, PSD1, BIO2, TSC10, EKI1, LCB3, FLC3, YSR3, BIO5, SAH1, TYW1, ISA1, ARV1, PPM2, ISA2, PHS1, URA2, LCB2, GPC1, SUR2,
IPT1, THI4, TSC11, CPA1, EPT1, LCB1, PSD2, CKI1, YOR365C, SUR1, ELO3, ARG1, RQC2, ELO2, AUR1, ELO1, IFA38, FLC2, BIO3, BNA3, OPI3, KAP95, TRM12, SKN1, CSH1
